# hsa-miR-182

Organism: Homo sapiens
Source: Harmonizome dataset TargetScan Predicted Conserved microRNA Targets
Set type: microRNA
Association: target gene-microRNA associations predicted using conserved miRNA seed sequences
Measurement: association by computational motif search

Genes (1113):
SPATA13, FOXF2, BCL2L12, HOXA9, TRABD2B, USP6NL, SH3BGRL, TAGLN3, SCML4, WHR1, SPIN3, ZFC3H1, DSCAM, ZFAND4, CDC73, USP13, OTUD6B, NT5DC3, KTN1, BORCS8, WIPI2, NCALD, ZNF280B, TAF15, DOK4,
FOXN3, ADRA2C, PCNX1, RAB6B, MINDY3, PCMT1, EDNRB, APBA2, CBFA2T3, RNF222, CCNY, CTTN, MAST4, VLDLR, MRM2, NPTX1, SNX4, CHAMP1, ELL, ARHGEF3, NRN1, MAK, FAM171A1, MVB12B, CLOCK,
KHDC4, BMPR1B, ADGRL2, GPC1, CEP128, YWHAG, DOCK9, TMEM50B, ZNF706, SMAD1, CHMP2B, MET, SNX16, RHOJ, OSBPL10, SPAG1, UBASH3B, EVI5, TNFAIP8, RBM5, ARHGEF7, TMEM145, PTCHD1, PALLD, FBXO27,
THBS2, CEP83, SH2D1A, RGS5, RNF208, ZCCHC14, BPNT2, PCDH18, TBXA2R, RGS17, AS3MT, ABHD17B, DAZAP2, NCKAP1, CLPTM1L, PAIP2, GIT2, ANKRD44, TP53INP1, INTS6, ATF7, B3GALT1, BRMS1L, RET, OSBPL2,
RELL1, MBNL2, RHOBTB1, MGLL, LMTK1, MAGI1, BCL11A, RASA1, SAMD5, KIAA1217, RARG, CITED2, TMEM150C, WDR76, LIMS1, DENR, BOD1L1, RETREG1, MISP, PCDH8, MFAP3, TNFSF11, SLC30A7, MBLAC2, PPIL1,
MEOX1, CYB561, PIK3AP1, CREB3L1, MTSS1, SHC4, SLC1A2, SLC2A8, UBE2Q2, EOMES, PPP1R13L, H6PD, RECK, SLITRK4, FOXO3, HBEGF, CAMSAP2, VAMP3, MITF, AAK1, PRRG3, CYB5B, PPM1E, MLX, ELAPOR2,
RAPGEF5, PC, NCOA4, FXR1, DNAJC15, CEP250, ME2, ADGRF5, IGDCC3, PPP1R3D, LHX1, EXOC4, TSNAX, SP3, PBX2, PPP1R2, GNAQ, SLC35B4, CORO1C, MCM9, SEPTIN9, NYAP2, KLF15, PTPRG, DMXL1,
ABHD13, MTCH2, BCL2L13, FAM91A1, CHMP1A, PRAF2, KPNA3, DTNBP1, ADAMTS18, FLOT1, TENM4, CREB1, MTURN, SLC44A2, LARP1, WSB1, CELF6, L1CAM, TMEM115, ADD3, PLD1, MARCKS, GK, FGF9, INSIG1,
MEF2C, RTN4, TMEM245, CD96, GJA3, ARF4, VGLL3, NSD2, NID1, PDPN, PRUNE2, ITGB8, TAT, CCNJ, STARD13, POLR1F, EFNB2, RAC1, ACTR2, TMEM140, SLC30A1, EPAS1, SRSF6, KLF13, MAP1LC3B,
BCL10, CD2AP, FOXN2, IGSF10, CFAP418, FBN1, ZFP36L1, ZBTB37, SNAP23, NPM1, PPP3R1, FGD4, LSM14A, FAM43A, HMCN1, CUL5, FBXW11, PPM1F, PPM1A, IGF1R, TSPAN9, TMEM106A, CHMP7, PPP1R13B, MYO19,
FMR1, SLC35C1, WDR47, TMEM67, ZNRF1, CEBPA, BAG4, PAFAH1B1, DCAF12, UBE2W, ATP8A1, RAB10, NDST3, PLEKHG3, RDX, ANLN, TOX3, PYGO2, LRRC7, EGR3, FOXRED2, LIMCH1, PPFIBP2, XPR1, ADAM22,
GMFB, DSG2, AMN1, ARHGDIA, NKX2-2, TRIM37, SYNCRIP, SLC4A1, NSD3, ACADSB, ASAP1, MYO1C, PCGF3, PPP1R9A, CAPN5, INSL5, CHST11, TXNL1, KCMF1, SH3GLB2, ATAT1, GRIA3, ANGPTL1, NUDT21, MYRIP,
MED1, NABP1, PRPS2, DR1, LONRF2, KLHL28, CHL1, TOB1, NUDT3, CFL1, FAM78A, RPS10-NUDT3, ZC3H6, ABL2, NAV2, PURA, ATOH8, GPR22, PAN2, AHCYL1, RAB3GAP2, CHIC1, VAV2, KDM2B, SLAIN2,
SAMTOR, OCRL, KIF26A, SEZ6L2, CBR4, SGMS2, SGMS1, CTDSP2, VEZT, AJUBA, ZMPSTE24, MRTFB, UBE3C, MECOM, LGI1, SOX2, S100PBP, LRP10, CD47, TOPBP1, RAB35, CHST1, ARCN1, ACVR1, SMAD7,
FRS2, RPRD1B, TP53INP2, DIO1, CSNK1E, PRTG, PLCH1, NUAK1, SLCO3A1, HSBP1, RALGAPB, TMOD2, FAT3, HOOK3, REV1, PAIP1, ZFP30, EPHB1, MPP1, LASP1, SEPTIN7, CCDC117, LCA5, PCMTD1, SAMD4A,
NTN4, GET1, KIF19, SDC2, PBX3, SLC43A2, TACC1, SELENOI, SIK1, ZCCHC3, SLC33A1, CENPP, PABPC1L2A, CDC42BPA, PHF13, SLC18A2, MOB1B, KCNN3, DGCR2, PTAR1, EBF3, MMD, PAFAH1B2, NHS, GRIK3,
CTDSPL, NRSN1, CACNB4, FIGN, PRKCE, JAZF1, PABPC1L2B, GDF6, SLC35A2, SH3BP5, SC5D, PRKD1, FZD5, NUMB, C8orf44-SGK3, CYRIB, BCAT2, SLC44A5, HAS2, SGK3, ELMO1, NUP50, ANKRD27, CELF2, PLCG1,
YES1, MYT1L, CNGA3, USP5, MYO5B, GPC3, CHST10, HDAC9, PLOD2, IRF2BPL, ETF1, DKK2, FBXW7, UNC13C, NRF1, DEPDC1, CDV3, GCNT4, SH3KBP1, LHX3, NRCAM, SCN9A, KIAA1549, GXYLT1, JMJD1C,
RRP1B, MED14, GFRA1, CCDC88A, HMGCLL1, OAS2, VEGFD, CEP85L, PHF21A, FYCO1, CLLU1, TSHZ2, KCNMB2, DCUN1D4, LRRC8C, ENY2, PRRT3, SLC12A2, DENND2C, UBE2R2, WDR5, NIPBL, KLF7, DTD2, SPIN1,
MYO1D, DIXDC1, RYR3, CHMP1B, GJC1, CRACD, SYPL1, SBDS, EIF3J, EGLN1, WNT5A, ZFP36, PTGER3, RFTN1, KSR2, SOX11, CD164, NAMPT, GRB2, CAMKK2, TAF4B, RABIF, NOX4, SPEN, TBC1D22A,
TMEM198, GAN, ADAMTS9, MAPRE1, KDELR1, ELAVL1, PSME4, PDK4, HES1, MAGEL2, ISL1, YAF2, COL5A1, PHYHIPL, MAPRE2, ATP9A, COG3, ATP7A, MEAF6, RIMS3, ZHX1, ZFAND5, RPS6KA6, INIP, AKAP7,
ELAVL2, NEXMIF, RMND5A, CC2D2B, BCL2, ADGRL1, MAP3K20, PDGFRA, A1CF, DNAJB9, ANK3, PKN2, RAB2A, ARMC1, CASP2, BORCS7, C5orf63, N4BP1, ZDHHC15, ZNF24, SAMD12, RD3, CNNM3, FOXP2, STMND1,
PRDM1, CYP1B1, KPNB1, STK17A, SLC25A16, NR1D2, AFF4, ROCK1, RICTOR, ODF2, ADGRA2, FAM8A1, ARHGAP29, SLC22A5, KCTD2, SESN2, FEM1C, SERTM1, FST, SEMA5A, GRIA1, TRIQK, BHLHE22, GPR6, MLLT1,
MAF, COG5, SLC11A2, PGRMC2, CADM1, PABIR1, CSRNP3, SPIRE1, ZNF704, DUSP22, TTBK2, AP1S3, PPP1R12A, DNAAF9, SINHCAF, PID1, ATXN7, SLC35G1, RCAN3, IGSF3, CREB3L2, CREG1, RAB40B, DDAH1, GPRASP2,
VCL, RNF139, RHPN2, FOXQ1, TBL1X, TMEM170B, ARMCX5-GPRASP2, SPAST, KCNJ14, RALB, SLC39A1, MARCHF3, TAOK1, MYB, ABCE1, KDM1B, ERG, PHF8, ELAPOR1, BRWD1, SYNE2, FOXO1, PIK3R1, KCNH5, CDC27,
GCC1, DOCK4, PDZD4, CELF1, ANXA11, ARHGAP17, AHR, ZHX2, KCNK10, BDNF, SCN1A, ARFGEF3, AREL1, SCN2A, EFNA5, ZDHHC18, RALGPS1, PTP4A1, MORF4L1, ADGRB3, SLC1A1, GNE, TAPT1, ESYT1, PEDS1,
MAP3K3, DERL1, SAP30L, GRHL2, PLPPR4, ABTB3, PNPLA4, OXSR1, GCNT1, UBE2D4, SPATS2L, SHOX, EIF2S1, EIF5, LRCH2, ZDHHC5, RHOQ, SOX6, RAD23B, PPP3CA, LRRC4, PLET1, FLNB, CTDSP1, NEUROD4,
SLC16A9, CALCR, PTPRN2, FAM13A, ABLIM1, KLHL2, TMED10, MEF2D, REPS2, MORF4L2, VSIR, PDE7A, WWC2, UBE2L3, NSG1, GPR173, FLT1, FAM110B, U2SURP, APLN, SPSB4, FARP1, FOXK2, AEBP2, FAM81A,
SETD7, SMCR8, KCNJ2, WDR82, NDRG1, PTPRE, FRMD4A, CCND3, TTBK1, SNX17, SPTSSB, FN1, RAB23, RNF44, PPP1R11, TCF7L1, TRIM39, OGDH, SCARB2, RWDD4, TP73, CCDC92, SLC35A1, SH3BP4, SLC25A1,
PFN1, TCF19, EIF4EBP2, FAM216A, UNC13A, RALGDS, ARID4A, CYCS, RAB22A, MGST2, SCN3A, MCMBP, PPP2R3A, PARM1, SLC39A9, SH3BGRL2, ADCY6, SOS1, EEA1, ASTN1, NSG2, FNDC3B, BACH2, ZZEF1, CMTM7,
GRID1, PHIP, KY, CPEB1, CREG2, STAG1, GRM5, SDC1, BRPF3, SIRAL2, QKI, ST3GAL2, CNNM2, MRAS, PHAF1, PDZD2, PPIL6, ST6GALNAC3, ADAM10, TMEM178B, ERLIN1, CACNA1B, SLC6A9, PHLDB1, GPHN,
ASPNAT, B4GALNT1, ARL4C, CDKN1C, MACIR, TCF7L2, ZIC3, SEPHS1, NLGN2, USP15, SLC4A7, FAM222B, IER5L, GALNT2, TOX, GPR85, TSPAN4, VAT1L, SEZ6L, AMOTL2, TSN, ZNF697, SOX5, SOCS7, ZNF71,
DLGAP2, TNRC6A, SMG5, ABCD1, PRKAR1A, DLAT, LDB3, ADCY2, SMIM13, TTC14, ZBTB8A, F13A1, CEP41, ARRDC3, FOSL2, NIPA1, PI4K2A, MOSPD2, ZNF831, NMT2, EBF1, FAM53C, MMP16, ABCA2, TIAM1,
SPRY4, LIPG, TMEM41A, EPHA3, HDAC2, AGO1, REEP1, RCC2, FNBP1L, TFRC, SLF2, S1PR2, RNF183, PLEKHA8, DENND1B, INSR, LMTK3, CELSR1, EVI5L, UBR1, RPH3A, NPTX2, TNPO1, CEP170B, CERS2,
RABGAP1, LPP, DYRK2, CTDP1, TMEM248, VAT1, MAPK1IP1L, OGT, SKAP2, RSU1, CDC37, BRWD3, HSPA13, ATG16L1, SH3BGRL3, BICD2, PRR3, SANBR, METTL8, RAB34, KIF3B, XRRA1, TMEM68, HDAC7, LMTK2,
ELL2, ZBTB41, INO80D, ZYG11B, ST6GAL1, TSKU, VPS26B, ZEB2, ZIC2, EPHA7, POLR3G, DDHD1, SSH1, LCOR, SCNN1G, LINC03122, RP1L1, NHLRC3, GIPC1, MYADM, CACNA2D2, KCTD7, ARHGEF12, PDE7B, NF1,
SLC6A6, CRTC1, ZHX3, PHF21B, TLCD2, PRC1, GTPBP1, DENND5B, SLC26A9, IRF6, SALL2, ALG9, ST8SIA1, TRIB3, RUNDC3B, NAGPA, FAM107A, SNX30, HTR2C, NR4A3, DCLRE1B, CLCN5, CYLD, GDNF, DCUN1D1,
PPP1R9B, VANGL2, TAB3, SLC9A2, C2orf69, BHLHE41, CADM2, NUS1, PAPPA, DENND6A, CACNB2, WIPF1, TOX2, ACER2, BNC2, LMOD1, STK35, EML6, KLHL31, XKR4, RAB27A, ANKRD52, CBX2, FZD3, TPD52,
NFASC, PRIMA1, CDK18, PRKAA2, NXT2, ACVR1B, MICAL3, TBX1, CAMTA1, TNS3, PAX6, SIK2, KIAA1210, CLIC5, FBXO33, MCTP2, ZNF532, SLC39A13, ESRRG, TXLNB, ZER1, SORT1, RAB11FIP5, FHIP2B, DPY19L3,
FYTTD1, C1GALT1, SLC7A8, SS18L1, IKZF1, ATAD2B, ATG7, DCX, CRKL, GABRE, KPNA1, NAP1L1, SAR1B, CNOT6L, ADAT2, GNAI3, NLGN4Y, KIAA0513, QSER1, RIMOC1, HIF1AN, ADAM19, FBXO41, NMT1, ONECUT2,
SMARCA5, IMPG2, SPRY3, KLHL18, CBX7, APPL1, RAB8B, OPHN1, UBE2K, STAM2, TSPAN14, DCP2, TTYH3, IPO9, PAQR5, TMEM86A, PLEKHM1, HYCC2, LDLRAP1, ATXN1, CCND2, RAB36, SLC7A6, FUT9, TET2,
PCGF5, EDEM3, ATXN3, ERBB4, DHCR24, MCFD2, NLGN4X, AP3M1, STXBP5L, EYA3, MTDH, RAB27B, SLC31A1, MCTS1, NUFIP2, PGAP1, RTL6, JADE2, SLC7A14, SLC23A2, GNA13, FAM117B, SSH2, ZBTB43, CDK6,
MED12L, ZNF398, SFXN5, C1orf198, ZBTB40, UNKL, ANTXR2, HELZ, KLHDC10, KDM7A, CERS6, PTGR3, DNAL1, RAB3B, ILRUN, GID4, USP24, ACVR2B, PRDM16, RERE, ZFP3, TEAD1, STUM, PEG10, USH2A,
SH3PXD2B, PODXL, SHISA9, NSD1, IGF2BP1, TNS1, STK17B, CXADR, SLC22A23, SLC24A2, SPOPL, TRIM66, POU2F1, TMEM47, IP6K1, FAM120C, WASF2, KMT2A, RIMBP2, COL4A4, SF3B3, PDE4D, PREPL, LUZP1, UCK2,
GSPT1, ACER3, MAP1B, SHANK2, LHFPL4, CALN1, TNFSF15, RALGPS2, TMEM127, FAM167A, RBBP4, SCRT1, MOB3B

Link: http://www.targetscan.org/cgi-bin/targetscan/vert_70/targetscan.cgi?mirg=hsa-miR-182
